Organism: Homo sapiens
Source: ChEA3 tissue library, colon
Content: genes co-expressed with the factor in samples of this tissue

Co-expressed genes (300):
ZNF555, ZNF557, MTRFR, KLRD1, TMEM116, KIR3DX1, SLFN12L, XRCC2, HTN1, ZNF37A, ACBD7, CCDC122, OLA1P3, METTL6, KCNV1, RP5-1000K24.2, TOGARAM2, ZNF670-ZNF695, ZNF445, HINFP, KCNB1, INTU, PGBD4, IRAK1BP1, SRD5A1,
LDHAL6CP, ZNF430, CFAP251, MEIOC, ZNF382, FGF13, INO80C, KIAA2012, HNRNPA1P54, TPH2, C12orf76, AP002962.1, FAM241A, SCLY, RNFT2, FAM228B, AC008072.1, CCDC157, KYNU, CA5B, UNC80, DNAL1, CLN5, GALR1, C2orf81,
GVQW1, ADAM32, CYB5R4, EPPIN, TTC34, ZNF780A, RP11-169L17.3, AP4S1, TNFRSF9, CFAP74, TCTN1, CYB5R5, KIF6, ORC4, ZDHHC15, NPFFR1, PPP5D1P, CMSS1, SLC27A5, SFXN2, SSTR2, CFAP221, PLEKHD1, CFAP92, MCF2L2,
EFCAB6, ALG11, TIGD1, STK33, KCNA7, DRC8, CYP46A1, CCDC144A, ZNHIT3, NME7, L2HGDH, PCDHA4, METTL8, CYP4F8, TMC2, ZSCAN30, SCAND2P, SPATA6L, PARP15, AL023806.1, NANOG, PUS7L, APOL4, ANKLE1, TTC7B,
GTF2IP7, DNTTIP2, CHST12, FAM227A, ERVW-1, ANKRD20A19P, CTD-2554C21.2, CTCFL, CACNB4, OPRM1, LCLAT1, SCD5, CFAP69, DENND2C, ZNF37BP, YWHAQP5, RP11-44F14.1, ZNF480, RP5-1063M23.3, TRIM73, USP8, FTO, CCDC169, TPTE2P2, CSMD3,
EFHC1, UNC13C, PLA2G2C, TEX9, ZNF419, CCDC144BP, CCDC30, CIMIP5, FAM221A, RP11-307A17.2, ZC3H11D, WDPCP, MGAT4C, RPAP2, ZNF891, ASB3, POTEC, EFCAB3, SLC1A6, GPR137C, TMPRSS11B, RP11-484L7.2, HTRA4, TRAPPC3L, PGBD2,
MTO1, YAF2, SAG, ZNF527, C2orf92, ABCB9, POU5F2, SEC14L6, MACROD2, SPEF2, ZNF850, HRH4, FRRS1L, MORN3, CACNA1A, RP11-58E21.1, FBXO15, WHAMMP3, AKR1B15, PKD1L2, SLC35E3, RGSL1, TPTEP1, ZNF562, ZFP42,
ZNF791, MYLK3, TMEM213, WTIP, EIF4E, DDHD1, SHISA9, A2ML1, ZNF765, CASP14, FAM47E, RBM28, SCART1, CHRM5, ZKSCAN3, SPTLC3, RP11-453N18.1, CRYBB2P1, ZNF383, MIPOL1, CFAP107, EYS, BEND2, ZNF333, PAAF1,
ATP5F1AP10, SLC4A8, TCF23, SLC12A3, CRPPA, ABRAXAS1, CYSLTR1, ATXN3, MORC4, TCAF2, RHD, IGFL4, SLC4A5, ADAMTS16, CDC20B, SULT1C5P, FBXW12, XKR5, DYNAP, ZNF26, ZNF714, ZBTB8B, ANKRD20A3P, LINC02898, WDR31,
ZNF471, ZNF101, FRK, ZNF568, ZNF426, ST8SIA5, ADGRD2, RP11-111M22.2, FCF1, NXNL2, GCSAML, DOCK8-AS1, GADL1, SLC7A14, IQCF3, CDH7, SLC16A10, NTRK3, THAP6, RP11-386I23.1, CREG2, HELB, KCNMB3, IFT22, ZNF493,
ZFP82, PNPLA1, SCRG1, ARHGAP22, PPIAL4G, GLIPR1L2, ZNF225, RILPL1, GFI1B, P2RX5-TAX1BP3, CCDC125, AC000367.1, RP11-646I6.3, GTF2IP11, GRM6, FOXL2NB, C12orf60, CATSPERG, MLANA, CA6, HYDIN, AP1M1, ACTR3B, RPS6KA5, ZNF365,
CDKL5, KCNE1, CTD-2311M21.2, OR7D2, FAR2P1, NPHP1, ZNF726, LYRM4, TFAP4, CFL1P1, TMEM192, ZNF234, IDO2, SLC35D4, ZNF674, RPL3L, C8orf34, BEST3, GRM7, NRDE2, CCDC38, ZYG11A, MAS1, CSPG4P12, KCNG4

Transcription factor: ZNF200 (zinc finger protein 200)
